Organism: Homo sapiens
Source: MSigDB 2026.2.Hs, GO molecular function

Members (427):
TRUB1 G3BP1 RPP30 DHX37 HELZ2 DDX18 ALKBH8 TSR3 FTSJ3 TMT1A CNOT6 DUS2 PIWIL3 ADAD1 ADARB1 TRMT10C EPRS1 TRMT11 TRMT13 ADAR CNOT8 ELAC1 FMR1 CNOT1 POLR2E
NSUN2 RNASE8 PIWIL2 FARSA DIS3L2 MED20 LCMT2 TYW5 PTRH1 TRUB2 RPP25 PNPT1 THUMPD2 DBR1 MYG1 NSUN5P2 CNOT6L DDX59 DDX46 FARSB ANKZF1 EIF4A1 PDE12 USB1 OSGEPL1
RNASE2 WARS1 MRM1 POLR2J KARS1 AZGP1 DCP2 RNASEH1 BCDIN3D AGO4 METTL16 PUS10 DDX39A ENDOU RPUSD2 MOV10 TERT RIGI POLR3F SLFN13 EXOSC10 TRIT1 MOV10L1 DHX34 POLR2K
DICER1 DHX32 CMTR2 STK31 CRCP ETF1 AARS1 EXOSC9 MARS2 TARS2 RCL1 SMG6 RTCB DDX60 DHX38 SARS2 MEPCE TSNAX DHX8 ATE1 CDKAL1 HARS2 POLR1B HELZ PUSL1
TYW1 POP1 ENDOV SLFN12 RIDA REXO2 MTFMT ERI3 RAD54L2 ALKBH1 POLR3G PIWIL4 METTL3 DALRD3 DTD1 TRMT1 PRIMPOL THUMPD3 METTL15P1 PUS7 DDX51 TOE1 JMJD6 ZCCHC4 DDX5
NOB1 DHX33 RNASEL TRMT10A NSUN3 CARS1 NOCT XRN1 POLR2L METTL25B EXD2 EXOG RNASE4 NYNRIN ADAD2 MRM2 IARS1 TRMT61B TRMO EXOSC5 TGS1 DDX54 POLR2B METTL14 MARF1
LAS1L KHNYN TUT1 TDRD12 DARS1 TUT4 POLR2H FBL DDX27 TDP2 GGT5 POLR3K DHX36 DTWD1 POLR2J3 APEX1 PUS3 POP5 PRIM1 GATB POLR3C DHX29 DHX35 PTRHD1 DHX9
POLRMT RNASEH2A RPUSD4 DTWD2 ZC3H12A IARS2 QTRT2 METTL15 PRORP TRMT10B PIWIL1 PIF1 DHX15 PTRH2 MTREX SLFN12L FXR1 RARS1 ZC3H12B QTRT1 DDX4 SNRNP200 GARS1 QTGAL DDX10
ERN2 METTL4 ANG METTL2A RNMT IFIH1 DDX23 ISG20 DUS3L SLFN14 YARS2 ADARB2 TFB1M MARS1 TUT7 TRPT1 NUDT16 DDX41 ENDOG RNASE1 DDX60L DDX56 PRORSD1P DDX20 TRMT9B
NARS2 GTPBP3 ADAT2 CNOT2 TOP3B TRDMT1 RNASE6 ANGEL2 ZC3H12D METTL2B POLR2J2 MTO1 DCPS DHX58 RNASE7 BUD23 RPPH1 VARS1 PRIM2 DDX19A RPP38 EXOSC3 CPSF3 NAT10 MRM3
RPUSD1 AARS2 PCIF1 SPOUT1 HPD FTSJ1 RPP14 FBLL1 SND1 TARBP1 RNASET2 DUS1L ELAC2 DDX25 DDX50 POLR2I CNOT7 EMG1 NSUN5P1 INTS11 FANCM GGT1 RRP8 RPP21 TRMT2A
DDX53 SARS1 DDX3X SLU7 LRRC47 TFB2M SWT1 FTO ANGEL1 DDX17 TSEN34 NT5C3A NOP2 AGO3 METTL6 ELP3 EXO1 UPF1 PLD3 SUPV3L1 DUS4L YARS1 DDX47 DDX21 FDXACB1
EARS2 DDX1 POLR1D DARS2 TYW2 RNASE3 AQR EXOSC4 DDX6 DIS3L FEN1 PAN3 POLR2A TRMT44 POLR3B HARS1 SLFN5 HENMT1 TARS1 TYW3 DHX40 MBLAC1 AARSD1 PNLDC1 DDX42
METTL1 DDX31 EIF4A3 ADAT1 ISG20L2 METTL8 DHX57 MED21 RARS2 PPP1R8 POLR3A METTL5 QTMAN PAN2 TRNT1 DDX28 QRSL1 CMTR1 SKIC2 CDK5RAP1 TRMT1L RNASEK DDX52 WARS2 TSEN2
TSLIG1 TRMT2B POLR2C DDX55 POP4 NARS1 POLR1A DDX49 POLR1C YTHDC2 EIF4A2 DTD2 CARS2 OSGEP PLD6 LACTB2 THG1L NSUN6 IGHMBP2 PARS2 SETX DDX24 RLIG1 AGO2 DHX30
DROSHA MTRFR NSUN4 TRMT5 ERN1 TYW1B TRMT61A RNGTT PUS1 ALKBH3 DIMT1 PSTK DXO POP7 ZC3H12C POLR2F SEPSECS FASTKD5 DDX3Y TRMU DDX43 XRN2 EXOSC2 ALKBH7 DIS3
ERI1 ERI2 ALKBH5 EXOSC7 QARS1 PLD4 DKC1 NSUN5 TDRD9 RTCA NUDT12 FARS2 VARS2 DHX16 TARS3 POLR1H PARN LARS1 LARS2 YBEY POLR3H MRPL58 RPP40 SAMHD1 N4BP1
DDX39B DDX19B

Gene set: GOMF_CATALYTIC_ACTIVITY_ACTING_ON_RNA
catalytic activity, acting on RNA
Exact source: GO:0140098
